Organism: Homo sapiens
Source: Enrichr library lncHUB lncRNA Co-Expression
Set type: genes whose expression correlates most with the named gene across public RNA-seq samples
Resource: https://amp.pharm.mssm.edu/lnchub/

Genes (100):
HECTD2, RGPD5, ZNF407, RGPD6, VPS13B, TAS2R19, LRP1B, ADAMTS9, MTX3, WDR73, INTU, ARID2, ZC3H6, OR14K1, SETBP1, ZNF717, ZKSCAN7, CDR1, TTC3, OR8D2, OR10D3, CCN4, NOTCH2NLA, IGSF10, BLTP1,
ODAD2, FAT3, DCHS2, RBMS3, IL17RD, PIGL, OR8B4, ELOA2, TAS2R50, ZNF660, CCDC144A, UTRN, ELOA3P, H2BC14, OR14A2, ALMS1, ZNF624, ZNF286A, ZNF891, ZNF594, ZFHX4, ELOA3BP, POTEI, ZBTB20, TAS2R46,
TAS2R30, RUNX1T1, TAS2R20, CNTN4, ZNF91, TEX47, WDR19, USP22, NFIA, CPLANE1, OR2D2, RGPD8, KIF27, ZBTB37, ZSCAN23, PBOV1, SHPRH, SCAF8, PCDH18, OR13G1, TAS2R31, AKAP13, H2BC7, ANKRD30A, GXYLT1,
OR8B8, MMP16, MBD5, MPDZ, CNTN3, TSHZ2, ZNF248, ZNF462, H4C5, ADAM20, ZNF483, ZNF236, TAS2R13, RCOR3, ELOA3DP, CCDC66, CHD2, POU5F2, PRDM5, ZNF782, KIAA1328, ST7, H2BC13, FAT4, CCDC144NL

Set: CNTN4-AS2
